Compound: N-OXALYLGLYCINE
Species: Homo sapiens
Database: Probes & Drugs

Targets (21):
- A085R: cellular pActivity 4.49
- ALKBH3 (alkB homolog 3, alpha-ketoglutarate dependent dioxygenase): biochemical pActivity 4.01
- ALKBH5 (alkB homolog 5, RNA demethylase): biochemical pActivity 4.59
- EGLN1 (egl-9 family hypoxia inducible factor 1): biochemical pActivity 5.15; cellular pActivity 5.25
- EGLN2 (egl-9 family hypoxia inducible factor 2): biochemical pActivity 5.88; cellular pActivity 5.68
- FTO (FTO alpha-ketoglutarate dependent dioxygenase): biochemical pActivity 4.36; cellular pActivity 4.44
- HIF1AN (hypoxia inducible factor 1 subunit alpha inhibitor): biochemical pActivity 4.34
- KDM2A (lysine demethylase 2A): biochemical pActivity 4.32
- KDM3A (lysine demethylase 3A): biochemical pActivity 5.7
- KDM4A (lysine demethylase 4A): biochemical pActivity 4.07
- KDM4C (lysine demethylase 4C): biochemical pActivity 4.38
- KDM4E (lysine demethylase 4E): biochemical pActivity 4.11
- KDM5A (lysine demethylase 5A): biochemical pActivity 5.16
- KDM5B (lysine demethylase 5B): biochemical pActivity 4.61
- KDM5C (lysine demethylase 5C): biochemical pActivity 5.1
- KDM5D (lysine demethylase 5D): biochemical pActivity 5.24
- KDM6B (lysine demethylase 6B): biochemical pActivity 6.5
- P4HA1 (prolyl 4-hydroxylase subunit alpha 1): biochemical pActivity 5.9
- TET1 (tet methylcytosine dioxygenase 1): cellular pActivity 4.88
- TET2 (tet methylcytosine dioxygenase 2): biochemical pActivity 4.83; cellular pActivity 5.05
- TET3 (tet methylcytosine dioxygenase 3): cellular pActivity 5.16
